Gene set: intermediate-density lipoprotein particle
Species: Homo sapiens
Database: Harmonizome dataset GO Cellular Component Annotations 2023
Description: A triglyceride-rich lipoprotein particle that typically contains APOB100, APOE and APOCs and has a density of 1.006-1.019 g/ml and a diameter of between 25-30 nm. IDL particles are found in blood and are formed by the delipidation of very-low-density lipoprotein particles (VLDL). IDL particles are removed from blood by the liver, following binding to the APOE receptor, or are converted to low-density lipoprotein (LDL). (Gene Ontology, GO_0034363)
Link: http://amigo.geneontology.org/amigo/term/GO:0034363
Set type: cellular component
Association: gene-cellular component associations from curated gene annotations
Measurement: association by literature curation

Genes (4):
APOC2, APOE, APOB, APOC3
